Disease: cold-induced sweating syndrome 2
Species: Rattus norvegicus
Database: Alliance of Genome Resources disease annotations
Description: A cold-induced sweating syndrome that has material basis in compound heterozygous mutation in the CLCF1 gene on chromosome 11q13.
Identifier: DOID:0080330
Synonyms: CISS2; Crisponi/cold-induced sweating syndrome 2
Parent terms: is a cold-induced sweating syndrome
Evidence codes: IEA electronic annotation

Associated genes (1):
- Clcf1 (cardiotrophin-like cytokine factor 1): implicated via orthology, IEA based on CLCF1 (Hsa)
